Organism: Homo sapiens
Source: Enrichr library Rummagene kinases
Set type: gene sets mined from supplementary tables of open-access papers
Resource: https://rummagene.com/

Genes (84):
- TNFRSF25 (TNF receptor superfamily member 25)
- CA8 (carbonic anhydrase 8 (inactive))
- TBC1D19 (TBC1 domain family member 19)
- PDE8A (phosphodiesterase 8A)
- GPRC6A (G protein-coupled receptor class C group 6 member A)
- LRRC41 (leucine rich repeat containing 41)
- UGT2B28 (UDP glucuronosyltransferase family 2 member B28)
- STARD9 (StAR related lipid transfer domain containing 9)
- UGT2B17 (UDP glucuronosyltransferase family 2 member B17)
- METAP1 (methionyl aminopeptidase 1)
- BPIFB2 (BPI fold containing family B member 2)
- USP25 (ubiquitin specific peptidase 25)
- SZT2 (SZT2 subunit of KICSTOR complex)
- TRIM25 (tripartite motif containing 25)
- IQCE (IQ motif containing E)
- TMEM154 (transmembrane protein 154)
- SHLD1 (shieldin complex subunit 1)
- CROCC (ciliary rootlet coiled-coil, rootletin)
- SBK2 (SH3 domain binding kinase family member 2)
- LSP1 (lymphocyte specific protein 1)
- UGT2B10 (UDP glucuronosyltransferase family 2 member B10)
- RNF7 (ring finger protein 7)
- CFAP36 (cilia and flagella associated protein 36)
- GJD2 (gap junction protein delta 2)
- CLCA4 (chloride channel accessory 4)
- ALDH9A1 (aldehyde dehydrogenase 9 family member A1)
- LILRB5 (leukocyte immunoglobulin like receptor B5)
- DLEC1 (DLEC1 cilia and flagella associated protein)
- PCGF1 (polycomb group ring finger 1)
- TUBB (tubulin beta class I)
- SCRN1 (secernin 1)
- SNCAIP (synuclein alpha interacting protein)
- AMBRA1 (autophagy and beclin 1 regulator 1)
- GABBR2 (gamma-aminobutyric acid type B receptor subunit 2)
- UGT2B15 (UDP glucuronosyltransferase family 2 member B15)
- SEL1L3 (SEL1L family member 3)
- CDC42BPB (CDC42 binding protein kinase beta)
- UBA7 (ubiquitin like modifier activating enzyme 7)
- FAM174B (family with sequence similarity 174 member B)
- SLC7A11 (solute carrier family 7 member 11)
- MKS1 (MKS transition zone complex subunit 1)
- KLHDC8B (kelch domain containing 8B)
- TACC1 (transforming acidic coiled-coil containing protein 1)
- UGT2B7 (UDP glucuronosyltransferase family 2 member B7)
- CRYZL1 (crystallin zeta like 1)
- PTPRC (protein tyrosine phosphatase receptor type C)
- FHOD3 (formin homology 2 domain containing 3)
- UGT2B4 (UDP glucuronosyltransferase family 2 member B4)
- CRISP1 (cysteine rich secretory protein 1)
- PGGHG (protein-glucosylgalactosylhydroxylysine glucosidase)
- AMPH (amphiphysin)
- LILRB1 (leukocyte immunoglobulin like receptor B1)
- UQCC3 (ubiquinol-cytochrome c reductase complex assembly factor 3)
- B4GALT1 (beta-1,4-galactosyltransferase 1)
- NTM (neurotrimin)
- TUBGCP3 (tubulin gamma complex component 3)
- LILRA4 (leukocyte immunoglobulin like receptor A4)
- CREB3L2 (cAMP responsive element binding protein 3 like 2)
- LILRA1 (leukocyte immunoglobulin like receptor A1)
- RAB3IP (RAB3A interacting protein)
- LILRA3 (leukocyte immunoglobulin like receptor A3)
- THRAP3 (thyroid hormone receptor associated protein 3)
- TP53BP1 (tumor protein p53 binding protein 1)
- VEGFA (vascular endothelial growth factor A)
- MUC4 (mucin 4, cell surface associated)
- CASP6 (caspase 6)
- LILRB2 (leukocyte immunoglobulin like receptor B2)
- AHNAK2 (AHNAK nucleoprotein 2)
- ZNF507 (zinc finger protein 507)
- MEGF11 (multiple EGF like domains 11)
- LIMCH1 (LIM and calponin homology domains 1)
- QTMAN (queuosine-tRNA mannosyltransferase)
- CDCA4 (cell division cycle associated 4)
- UGT2B11 (UDP glucuronosyltransferase family 2 member B11)
- SYNJ2 (synaptojanin 2)
- LILRA6 (leukocyte immunoglobulin like receptor A6)
- ICMT (isoprenylcysteine carboxyl methyltransferase)
- SLC44A2 (solute carrier family 44 member 2 (CTL2 blood group))
- LILRA2 (leukocyte immunoglobulin like receptor A2)
- CTNND2 (catenin delta 2)
- ZNF638 (zinc finger protein 638)
- IFT140 (intraflagellar transport 140)
- AP4B1 (adaptor related protein complex 4 subunit beta 1)
- CSMD2 (CUB and Sushi multiple domains 2)

Set: PMC8506094-41435 2021 151 MOESM2 ESM.xlsx-DM Sites By FDR-Unnamed 2 DMPK
Study: PMC8506094
